Organism: Xenopus laevis
Source: Alliance of Genome Resources disease annotations
Evidence codes: IEA electronic annotation

Associated genes (2):
- slc25a4.L (solute carrier family 25 member 4 L homeolog): marker via orthology, IEA based on SLC25A4 (Hsa)
- slc25a4.S (solute carrier family 25 member 4 S homeolog): marker via orthology, IEA based on SLC25A4 (Hsa)

Further genes annotated to more specific terms (3):
lrif1.L, smchd1.L, smchd1.S

Disease: facioscapulohumeral muscular dystrophy
An autosomal dominant degenerative muscle disease characterized by slowly progressive weakness of the muscles of the face, upper-arm, and shoulder girdle. The onset of symptoms usually occurs in the first or second decade of life. Affected individuals usually present with impairment of upper extremity elevation. This tends to be followed by facial weakness, primarily involving the orbicularis oris and orbicularis oculi muscles. (Neuromuscul Disord 1997;7(1):55-62; Adams et al., Principles of Neurology, 6th ed, p1420)
Identifier: DOID:11727
Synonyms: facioscapulohumeral atrophies; facioscapulohumeral atrophy; Facio-Scapulo-Humeral Dystrophy; facioscapulohumeral muscular dystrophies; Facioscapulohumeral Type Progressive Muscular Dystrophy; Facioscapuloperoneal Muscular Dystrophy
Parent terms: is a muscular dystrophy
Child terms with annotated genes: facioscapulohumeral muscular dystrophy 3 (1); facioscapulohumeral muscular dystrophy 2 (2)
